Kinase: PAK1 (p21 (RAC1) activated kinase 1)
Species: Homo sapiens
Database: KEA3, mentha library
Content: binding partners from mentha

Interacting proteins (89):
ABI3, AKT1, APP, ARHGEF2, ARHGEF6, ARHGEF7, ARPC1B, ATG5, BAD, BAIAP2, BMX, BRSK1, CDC42, CDK11A, CDK11B, CDK5, CHORDC1, CTTN, DYNLL1, DYNLL2, DYRK1B, EGFR, ELF3, ERBB2, ESR1,
FBXO28, FGB, FSD1, GIT1, GIT2, GNB1, H2AX, H3C12, H4C16, HGS, HSP90AA1, ICAM1, IKBKE, ILKAP, LIMK1, LPXN, LRRK2, LYN, MAP3K1, MAPK14, MYLK, MYNN, MYO6, NCK1, NCK2,
NF2, OR2K2, PAK1, PAK1IP1, PAK2, PIK3CB, PKLR, PLCG1, PLK1, PPAT, PPM1A, PPP1CA, PPP2CA, PRKCZ, PYCARD, RAC1, RAF1, RELA, RHOJ, RHOU, RPS6KB1, SH3KBP1, SNW1, SORBS2, SORBS3,
SOX2, TAS2R41, TGFBR1, TGFBR2, TGM2, TNFRSF10B, TNFSF10, YWHAG, YWHAZ, ZBTB18, ZC3H7A, ZNF418, ZNF823, ZNF83
